Epithelial cell, Airway epithelium
Homo sapiens, CellMarker 2.0

Cell Ontology: CL:0000066
Tissue: Airway epithelium
Condition: normal

Marker genes (10):
- ANPEP (alanyl aminopeptidase, membrane): reported as CD13; company (PMID )
- CD1D (CD1d molecule): company (PMID )
- CD24 (CD24 molecule): company (PMID )
- CDH1 (cadherin 1): reported as CD324; company (PMID )
- IL6R (interleukin 6 receptor): reported as CD126; company (PMID )
- IL6ST (interleukin 6 cytokine family signal transducer): reported as CD130; company (PMID )
- ITGAE (integrin subunit alpha E): reported as CD103; company (PMID )
- NOS2 (nitric oxide synthase 2): company (PMID )
- THBD (thrombomodulin): reported as CD141; company (PMID )
- VCAM1 (vascular cell adhesion molecule 1): reported as CD106; company (PMID )
